tight junction assembly
Danio rerio, Gene Ontology annotations

A cellular process that results in the aggregation, arrangement and bonding together of a set of components to form a tight junction. A tight junction seals cells together in an epithelium in a way that prevents even small molecules from leaking from one side of the sheet to the other.

Identifier: GO:0120192
Synonyms: occluding cell junction assembly; occluding junction assembly
Parent terms: is a cell-cell junction assembly; is a tight junction organization
Child terms with annotated genes: bicellular tight junction assembly (9); tricellular tight junction assembly (1)
Aspect: biological process
Evidence codes: IBA biological aspect of ancestor

Genes annotated directly (3):
- cldn5b (claudin 5b): involved in, IBA
- patj (PATJ crumbs cell polarity complex component): involved in, IBA
- si:ch211-250n8.1 (si:ch211-250n8.1): involved in, IBA

Further genes annotated to more specific terms (10):
- marveld2b (MARVEL domain containing 2b)
- marveld2a (MARVEL domain containing 2a)
- oclna (occludin a)
- rab13 (RAB13, member RAS oncogene family)
- oclnb (occludin b)
- lsr (lipolysis stimulated lipoprotein receptor)
- cldn28 (claudin 28)
- slc39a9 (solute carrier family 39 member 9)
- si:ch73-61d6.3 (si:ch73-61d6.3)
- popdc1 (popeye domain cAMP effector 1)
